# negative regulation of erythrocyte clearance

Organism: Mus musculus
Source: Gene Ontology annotations
Aspect: biological process
Evidence codes: IMP mutant phenotype

Any process that stops, prevents, or reduces the frequency, rate, or extent of erythrocyte clearance.

Genes annotated directly (2):
- Cd24a (CD24a antigen): acts upstream of or within, IMP PMID:9028339
- Ypel4 (yippee like 4): acts upstream of or within, IMP (occurs in enucleate erythrocyte) PMID:34354145

Identifier: GO:0034107
Synonyms: negative regulation of RBC clearance; negative regulation of red blood cell clearance
Parent terms: is a negative regulation of immune system process; is a negative regulation of tissue remodeling; is a regulation of erythrocyte clearance
Regulates: negatively regulates erythrocyte clearance
